positive regulation of actin filament polymerization
Mus musculus, Gene Ontology annotations

Any process that activates or increases the frequency, rate or extent of actin polymerization.

Identifier: GO:0030838
Synonyms: positive regulation of actin polymerization; up regulation of actin filament polymerization; up-regulation of actin filament polymerization; upregulation of actin filament polymerization
Parent terms: is a regulation of actin filament polymerization; is a positive regulation of protein polymerization; is a positive regulation of cytoskeleton organization; is a positive regulation of supramolecular fiber organization
Regulates: positively regulates actin filament polymerization
Child terms with annotated genes: negative regulation of barbed-end actin filament capping (3)
Aspect: biological process
Evidence codes: IBA biological aspect of ancestor; IDA direct assay; IEA electronic annotation; IGI genetic interaction; IMP mutant phenotype; ISO sequence orthology; ISS sequence or structural similarity

Genes annotated directly (38):
- Baiap2l1 (BAI1-associated protein 2-like 1): involved in, ISS; IBA; IEA; ISO
- Cdc42ep5 (CDC42 effector protein 5): involved in, IBA; IEA; ISO
- Ptk2b (PTK2 protein tyrosine kinase 2 beta): involved in, ISS; IEA; ISO
- Cttn (cortactin): involved in, ISS; ISO; IEA
- Carmil1 (capping protein regulator and myosin 1 linker 1): involved in, IMP PMID:16054028
- Cdc42ep2 (CDC42 effector protein 2): involved in, IBA; IEA; ISO
- Nckap1l (NCK associated protein 1 like): involved in, IMP PMID:19015308; ISS; IEA; ISO
- Actr3 (ARP3 actin-related protein 3): involved in, ISO; IEA
- Bag4 (BCL2-associated athanogene 4): involved in, IMP PMID:21712384
- Snx9 (sorting nexin 9): involved in, IDA PMID:23437151
- Pfn2 (profilin 2): acts upstream of or within, IMP PMID:17541406 | involved in, IEA; ISO
- Fer (FER tyrosine kinase): involved in, ISS; IEA; ISO
- Evl (Ena-vasodilator stimulated phosphoprotein): involved in, IDA PMID:23153535; IBA
- Vasp (vasodilator-stimulated phosphoprotein): involved in, IBA; IEA; ISO
- Bin1 (bridging integrator 1): involved in, IDA (occurs in cardiac muscle cell; part of T-tubule organization) PMID:24836577
- Rac1 (Rac family small GTPase 1): acts upstream of or within, IDA PMID:12853475
- Lmod1 (leiomodin 1 (smooth muscle)): involved in, ISS; ISO
- Map3k1 (mitogen-activated protein kinase kinase kinase 1): acts upstream of or within, IMP PMID:12941696; IMP PMID:25224220
- Fchsd2 (FCH and double SH3 domains 2): involved in, IDA PMID:23437151; IEA
- Lmod2 (leiomodin 2 (cardiac)): involved in, ISS; IEA; ISO
- Prkce (protein kinase C, epsilon): involved in, IDA PMID:11746497
- Grb2 (growth factor receptor bound protein 2): acts upstream of or within, IGI with Kirrel1 PMID:17923684
- Nphs1 (nephrosis 1, nephrin): acts upstream of or within, IGI with Nck1 PMID:17923684; IGI with Kirrel1 PMID:17923684; IGI with Grb2 PMID:17923684
- Nck1 (non-catalytic region of tyrosine kinase adaptor protein 1): acts upstream of or within, IGI with Nphs1 PMID:17923684; IGI with Kirrel1 PMID:17923684; IGI with Grb2 PMID:17923684 | involved in, IEA; ISO
- Kirrel1 (kirre like nephrin family adhesion molecule 1): acts upstream of or within, IGI with Nck1 PMID:17923684; IGI with Nphs1 PMID:17923684; IGI with Grb2 PMID:17923684
- Arpc2 (actin related protein 2/3 complex, subunit 2): acts upstream of or within, IDA PMID:18836449
- Cracd (capping protein inhibiting regulator of actin): involved in, ISS; ISO
- Mlst8 (MTOR associated protein, LST8 homolog (S. cerevisiae)): acts upstream of or within, IMP PMID:15467718
- Ccl11 (C-C motif chemokine ligand 11): involved in, IEA
- Fmn1 (formin 1): acts upstream of or within, IDA PMID:14647292
- Ccl21a (C-C motif chemokine ligand 21 (serine)): involved in, ISS; ISO
- Rictor (RPTOR independent companion of MTOR, complex 2): acts upstream of or within, IMP PMID:15467718
- Mtor (mechanistic target of rapamycin kinase): acts upstream of or within, IDA PMID:15467718; IMP PMID:15467718
- Alox15 (arachidonate 15-lipoxygenase): involved in, IMP PMID:11278875
- Nckap1 (NCK-associated protein 1): involved in, IDA (occurs in vascular associated smooth muscle cell) PMID:27927633
- Pycard (PYD and CARD domain containing): involved in, IMP PMID:21892172
- Fchsd1 (FCH and double SH3 domains 1): involved in, IDA PMID:23437151; IEA
- Dlg1 (discs large MAGUK scaffold protein 1): acts upstream of or within, IMP (positively regulates actin filament polymerization) PMID:15699074

Genes annotated directly: involved in, ISO (6):
- Ccl21b (C-C motif chemokine ligand 21B (leucine))
- Ccl26 (C-C motif chemokine ligand 26)
- Icam1 (intercellular adhesion molecule 1)
- Mrtfa (myocardin related transcription factor A)
- Myo1c (myosin IC)
- Rhoa (ras homolog family member A)

Genes annotated directly: involved in, IEA; ISO (5):
Arf6 Ccl24 Csf3 Nck2 Pfn1

Genes annotated directly: involved in, IBA (6):
- Baiap2 (brain-specific angiogenesis inhibitor 1-associated protein 2)
- Baiap2l2 (BAI1-associated protein 2-like 2)
- Cdc42ep1 (CDC42 effector protein 1)
- Cdc42ep3 (CDC42 effector protein 3)
- Cdc42ep4 (CDC42 effector protein 4)
- Gm14137 (predicted gene 14137)

Further genes annotated to more specific terms (1):
- Carmil2 (capping protein regulator and myosin 1 linker 2)
